microRNA set: CDK14
Species: Homo sapiens
Database: miEAA, miRTarBase mature

microRNAs (34):
hsa-miR-6129, hsa-miR-6133, hsa-miR-4533, hsa-miR-6127, hsa-miR-6797-5p, hsa-miR-1-3p, hsa-miR-4510, hsa-miR-192-5p, hsa-miR-1321, hsa-miR-6873-5p, hsa-miR-4306, hsa-miR-4644, hsa-miR-4428, hsa-miR-4271, hsa-miR-4739, hsa-miR-1249-5p, hsa-miR-6130, hsa-miR-4728-5p, hsa-miR-6758-5p, hsa-miR-6856-5p, hsa-miR-185-5p, hsa-miR-493-5p, hsa-miR-215-5p, hsa-miR-6783-5p, hsa-miR-6785-5p,
hsa-miR-376c-3p, hsa-miR-5196-5p, hsa-miR-149-3p, hsa-miR-6780b-5p, hsa-miR-6883-5p, hsa-miR-26b-5p, hsa-miR-4756-5p, hsa-miR-4725-3p, hsa-miR-4747-5p
